double-stranded methylated DNA binding
Danio rerio, Gene Ontology annotations

Binding to double-stranded methylated DNA. Methylation of cytosine or adenine in DNA is an important mechanism for establishing stable heritable epigenetic marks.

Identifier: GO:0010385
Parent terms: is a double-stranded DNA binding
Aspect: molecular function
Evidence codes: ISS sequence or structural similarity

Genes annotated directly (1):
- egr1 (early growth response 1): enables, ISS
